Set: abnormality of the placenta
Species: Homo sapiens
Database: Harmonizome dataset GWASdb SNP-Phenotype Associations
Description: An abnormality of the placenta, the organ that connects the developing fetus to the uterine wall to enable nutrient uptake, waste elimination, and gas exchange. (Human Phenotype Ontology, HP_0100767)
Link: http://jjwanglab.org/gwasdb/gwasdb2/gwasdb2/go_trait/HP:0100767
Set type: phenotype
Association: gene-phenotype associations by manual GWAS curation
Measurement: genetic association by data aggregation from genome-wide association and other genetic association studies

Genes (63):
ACKR1, GGT1, LUC7L, SLC22A12, NRXN2, CCND3, TMPRSS6, SLC2A9, ABO, G6PD, SH2B3, HFE, LIPC, RCL1, PSMD3, ABCG2, ALPL, PNPLA3, GP1BA, MARCHF8, GCKR, GPLD1, THPO, PRKAG2, SLC14A2,
TNFRSF13B, THRB, TIMM23, ALDH2, DOCK7, HBA1, DENND4A, TMEM79, BRAP, SAMM50, UBE2L3, WDR72, CDK6, RPS11, XPO7, TERT, LRP2, PRKCE, TYMP, CCDC162P, TFR2, CETP, BAZ1B, MMP26, ITGA4,
GALP, NCAPH2, MMP25, EPO, FAM234A, ABCA1, APOC1, TPM4, ZAN, MYB, SLC17A3, TFRC, SPTA1
